# GOMF_METALLOPEPTIDASE_ACTIVITY

Organism: Homo sapiens
Source: MSigDB 2026.2.Hs, GO molecular function

metallopeptidase activity

Members (181):
ADAMTS8, MMP2, AGBL1, MMP21, NPEPPS, TLL1, XPNPEP2, ADAM18, CPE, TMPRSS6, ADAM20, ADAMTS17, DPP3, MEP1B, NRDC, ZMPSTE24, MMP7, NLN, LNPEP, AOPEP, LVRN, AGBL4, ADAM15, MMP14, CPZ,
PEPD, ADAMTS19, AGBL2, ATP23, CPD, ADAM9, MMP28, ECE2, NUDT16, PRSS2, METAP2, ADAMTS13, AGBL5, PHEX, ADAM17, PMPCB, PAPPA2, MMP3, ECEL1, MMP13, TRABD2B, FOLH1B, NAALAD2, PRCP, CHMP1A,
ADAM28, ADAMTS15, MMP1, DNPEP, ADAMTS7, ADAM32, SPG7, XPNPEP1, TRHDE, RNPEP, ADAM8, PREP, OMA1, MMP26, CPXM1, MMP17, STAMBPL1, ADAM22, CPM, MME, KEL, CPQ, ADAMTS9, CPA2, MMP15,
ADAMTS14, NPEPPSP1, LTA4H, ADAMTS2, ADAMTS3, ENPEP, TRABD2A, CPA6, MMP9, MMP8, ADAMTS1, MMP27, ADAM19, CIROP, MMP19, ERAP1, PMPCA, CNDP1, CPXM2, ADAMTS4, TLL2, CNDP2, STAMBP, ADAM21, MMP25,
MATCAP1, ACE2, AGBL3, ECE1, METAP1D, VASH2, AMZ2, FOLH1, BRCC3, CPB2, CPA3, ADAM11, MMEL1, BMP1, MMP20, ASTL, ADAM29, ADAM33, CPB1, ADAM30, VASH1, ADAM12, MEP1A, CLCA1, MPND,
CPO, ACE, ADAMTS20, THOP1, LMLN, AFG3L2, MMP16, MYSM1, ADAMTS5, YME1L1, SPRTN, ADAM2, ADAMTS16, MMP24, CLCA4, ADAM7, MBTPS2, DPEP1, CPA5, ADAM23, MMP11, AMZ1, MMP12, CPA1, UQCRC2,
ADAM10, PSMD14, CPN1, EIF3H, ERMP1, YBEY, DPEP2, RCE1, CLCA2, IDE, ADAMTS6, EIF3F, ADAMTS18, ERAP2, COPS5, CPA4, METAP1, ADAMTS10, XPNPEP3, ANPEP, ADAMTS12, LAP3, KLK7, AGTPBP1, PAPPA,
MMP23B, MMP10, ADAMDEC1, PITRM1, RNPEPL1, MIPEP

Exact source: GO:0008237
